Organism: Homo sapiens
Source: ChEA3, Enrichr query co-occurrence library
Content: the 300 genes that most often appear with the factor in gene lists submitted for enrichment analysis

Co-occurring genes (299):
NCOA3, LCOR, HHAT, INSL6, PXDN, CHD6, NUCKS1, ZNF107, HNRNPU, ASPM, EGR1, UHMK1, LRIG1, ENAH, CHD9, SLC39A10, NEK7, DENND1B, ZNF92, ELK4, ZNF91, PDPK1, CENPF, ZNF518A, HOOK1,
CDK6, AURKB, ZBTB41, POLR1B, ZNF254, PHIP, ZNF680, LBR, NFIA, MELTF, POU2F1, IL6ST, PTP4A3, TAOK1, DDR2, MTF2, QSER1, CTDSP2, EPRS1, ALMS1, CHML, ZNF253, KLF12, BHLHE40, ZNF708,
ATRX, MKI67, CDC7, HOOK2, ZNF644, N4BP2, AKT3, PIGU, PDE4DIP, ZNF493, ZNF281, ZMYM1, LPP, ZNF138, CDC42BPA, ZNF292, LNPEP, ZNF431, CEP350, ARHGAP42, ZNF681, PDE4D, CEP97, LRP6, TBL1XR1,
ATP2B4, BAZ2B, MBNL1, KIF14, MDM4, FZD9, TNPO1, ATAD5, PBX1, ARL5B, JMJD1C, ARID4B, ZNF93, ZNF519, MECOM, SKIL, TRAF3, ZNF260, MRPL36, RAPGEF6, SLC4A7, FNBP1L, RORA, ZNF100, KNL1,
BRWD3, GNPDA1, NUFIP2, TNRC6B, KIF11, RALGPS2, SASS6, ZEB1, AHCTF1, MAN1A2, BCLAF1, MDM2, DST, VSIG2, NAV2, ACVR2B, MIB1, PTAR1, KIF20B, HELLS, RAB3GAP2, BBX, NUF2, DHX15, PHF3,
DTL, KMT2C, PKN1, SESN3, SP4, RICTOR, ZNF43, TET1, STRN, ZKSCAN8, ZNF608, ZNF507, ZNF430, NBEAL1, DEPDC1, ZFHX3, G2E3, SACS, CBX5, MSH6, ZNF141, ZNF721, PARP1, MYSM1, USP1,
CHEK2, TCF12, EEA1, SMCHD1, ZNF273, NR3C1, ZMYM2, PIK3R3, BRCA2, ROCK2, NHLRC2, MSI2, BARD1, EXO1, ASH1L, ZZZ3, NDC1, HDAC9, PTBP2, ID3, SHPRH, UTRN, MED13, PIK3R1, LIN9,
SLC7A11, ATAD2B, TRPS1, ZNF33B, ZMAT3, TRIM2, ZBTB10, NFIB, DLGAP5, ZNF148, DUSP10, PGAP1, PKN2, LPAR1, MACF1, ZDHHC21, CLIC4, ATF7IP, DEK, PMAIP1, VPS13A, TRIM33, KLF6, QKI, CREBRF,
LIFR, SYNE2, PRRC2C, COLEC11, RBL1, DDIT4, EFNA2, SLC38A1, EDEM3, CADPS2, RFX7, TMTC2, ARID2, SERPINB8, KDM5B, TNIK, SRSF10, TOP2A, PTPN18, KAT6B, NIPBL, AGO2, UBXN7, BRWD1, ABLIM1,
EPB41, SMC2, DMTF1, POLR1G, PSD3, DICER1, DCP2, NREP, RABGAP1L, CTDSPL2, VCAN, ERBIN, AHNAK, CD46, DLEC1, XRN1, FEM1C, PTPN14, KIF5C, JUN, IGF1R, ZFP36L1, KMT2A, PLCB1, MGAM,
MPHOSPH9, TMPO, NSD1, RESF1, ZNF85, ZBTB44, RASA2, REV3L, ALG10B, EXOC6, SMC3, ZNF322P1, UBE2T, CENPE, TGFBR3, KCNMA1, KLHL24, MSH2, ANKRD12, ZNF714, PTPN4, IVNS1ABP, THBS1, TET2, PRKACB,
REST, NR2F2, FGFR1, SLC16A7, CCDC88A, ARHGAP5, JMY, ARRDC3, MIER3, PBRM1, OXR1, ZNF704, SP3, AKAP9, RBPJ, DNA2, ITGB8, RMI1, ZNF420, BCAT1, SENP7, SPTBN1, KPNA5, YOD1

Transcription factor: ZNF678 (zinc finger protein 678)
